Organism: Homo sapiens
Source: miEAA, GO Annotations indirect mature

microRNAs (3):
- hsa-miR-526b-5p
- hsa-miR-630
- hsa-miR-4635

microRNA set: negative regulation of telomerase RNA reverse transcriptase activity (GO:1905662)
